# mmu-miR-3104-3p

Organism: Mus musculus
Source: Enrichr library TargetScan microRNA 2017
Set type: predicted targets of a microRNA
Resource: http://www.targetscan.org/

Genes (611):
Abca1, Dcc, Abcg4, Abhd8, Ackr3, Adam22, Adamts17, Adarb1, Adat1, Adat2, Adcy1, Add3, Afdn, Ager, Agl, Ahdc1, Alg2, Alkbh1, Alkbh5, Alpi, Alpk3, ALPP, Alppl2, Ammecr1, Ank,
Ankrd13a, Ankrd33b, Ankrd52, Ano6, Anp32e, Ap2b1, Ap5s1, Aqp4, Arfgef2, Arhgap17, Arhgap10, Arhgef11, Arhgef7, Arid2, Ark2c, Arl3, Arnt, Arx, Asb1, Ash2l, Aspg, Atad2b, Atmin, Atp1b2, Atp2a3,
Atp6v1c1, Atp6v1c2, Atrn, Atxn7, Axin2, B3gnt7, Bach2, Bcas3, Bcl9l, Bdh1, Bend3, Bicral, Blcap, Bloc1s6, Bmp3, Bmpr1b, Bnc2, Brd3, Btbd2, Btla, Bub3, C10ORF10, C15ORF52, C15ORF61, C16ORF82,
C1ORF226, C22ORF46, C5ORF56, C6ORF120, C9ORF47, Cacna1b, Cadm1, Cadm3, Caln1, Camk2d, Camta1, Canx, Cbfa2t3, Cbl, Ccdc149, Ccdc40, Ccdc59, Ccnf, Ccny, Ccpg1, Ccsap, Cd160, Cdc14a, Cdh3, Cdk2ap2,
Cdk6, Cdkn2b, Cds1, Celf1, Celf4, Cemip2, Cenpe, Cenpf, Ch25h, Chd3, Chd7, Chdh, Chst15, Chtf8, Cish, Clec4f, Clip2, Clip4, Clvs1, Clybl, Cnksr3, Cntfr, Col14a1, Cplx2, Cpm,
Crppa, Csnk1e, Csrnp3, CT45A5, CT45A6, Cul1, Cux1, Cx3cl1, Cyb5a, Cyld, Cyyr1, Dbt, Ddit4l, Dennd4a, Dnah14, Dnajc3, Dnal4, Dnm3, Dock8, Dpagt1, Dph3, Dpp6, Dpy19l1, Drc8, Dtnb,
Dusp3, Dusp5, Dync1li2, Eaf1, Edar, Efr3a, Eif4e3, Eif4ebp2, Elfn2, Eml4, En2, Enho, Eno2, Eno4, Epc1, Epha8, Etf1, Etnk1, Exoc2, Extl3, Faim2, Fam107b, Fam114a2, Fam120aos, Fam20b,
Fam229b, Fam53c, Fam78a, Fbln5, Fbrsl1, Fgfr1, Fgfr3, Fhip2a, Flywch1, Foxc1, Foxd1, Foxf2, Foxi2, Foxn2, Foxn4, Foxo3, Foxp4, Fras1, Frat1, Frat2, Frmpd4, Frs2, Fstl3, Fto, Fut9,
Fzd5, Gadd45g, Galnt4, Garin1b, Gata2, Gde1, Get4, Gfra1, Gipc2, Git2, Glg1, Gli2, Glrx5, Gmfg, Gnaz, Gng12, Gnl1, Golga7, Gpc6, Gpi1, Gpm6b, Gpr153, Gpr26, Gpr83, Gprin1,
Gpx8, Hdac1, Hid1, Hif1an, Hip1, Hk1, Hk2, Hlcs, Hmbox1, Hmx2, Hnrnpa3, Hnrnpab, Hoxa3, Hrk, Hs6st3, Hspa2, Hspa4, Htra2, Hunk, Igfbp4, Igsf9b, Ikzf2, Inca1, Ing5, Inhbe,
Ino80d, Inpp5a, Ints2, Ints6l, Ipcef1, Ipo9, Ippk, Iqce, Irf2bpl, Irgq, Iscu, Isl1, ISY1-RAB43, Itch, Itfg2, Itgav, Itih5, Itpk1, Kazn, Kbtbd12, Kbtbd8, Kcna4, Kcnn3, Kctd7, KIAA0825,
KIAA0930, KIAA1211, Kif3b, Klf13, Klf9, Klhdc10, Klhl42, Klhl5, Kmt5b, Laptm5, Larp1, Lef1, Leprotl1, Lifr, LINC00598, Lipg, Lmln, Lmntd1, Lpgat1, Lrrn1, Lrrn4cl, Lsamp, Lyg2, Mab21l3, Magix,
Mamdc2, Map4k4, Mapk1, Mapk10, Mapk9, Max, Mbd2, Mccc2, Mchr1, Mctp2, Mdfic, Med20, Meis2, Mettl9, Mfsd6, Micall1, Micos10, Mid1, Mier2, Mllt6, Mocs1, Mpzl1, Mrc2, Mrgprf, Mrpl14,
Mrps9, Msi2, Psap, Mtg2, Mtr, Mtus1, Mtx3, Muc21, Mybl1, Myh11, Myo16, Myod1, Naa11, Naaa, Nacc2, Nalf1, Nat9, Natd1, Ncoa3, Ndrg3, Ndufaf4, Nek7, Neo1, Neurod2, Nfasc,
Nfe2l1, Niban1, Nisch, Nkain4, Nln, Nme5, Cnp, Nrxn2, Nsg2, Ntrk2, Nup50, Nup54, Nus1, Oat, Oga, Otud3, Oxnad1, P2rx6, Pa2g4, Pacc1, Pclo, Pcmt1, Pdcd6ip, Pde1b, Pde3a,
Pde6h, Pde7b, Pdgfa, Pdgfra, Pdk1, Pdpr, Pdzd2, Pea15a, Per3, Phc3, Phf2, Phf21b, Phka1, Phtf2, Phyhip, Pik3cg, Pik3r1, Pip4k2a, Pitpnm2, Pitx1, Pja2, Pklr, Pknox1, Pknox2, Plek,
Plekha5, Plekhg5, Pml, POC1B-GALNT4, Poli, Rpa2, Pou6f1, Ppargc1b, Ppfia4, Ppm1f, Ppp1r3g, Ppp1r8, Ppp2r2c, Ppp2r5b, Ppp2r5d, Ppp6r1, Ppp6r3, Prdm11, Prdm15, Preb, Prkaa2, Prkacb, Prmt8, Prrc2c, Prss54,
Psmc3ip, Ptbp3, Ptma, Ptpa, Ptpra, Ptprb, Ptprt, Qki, Rab11fip4, Rab28, Rab3b, Rab43, Rabl3, Ralbp1, Ralgapa2, Rapgef3, Rasd2, Rbms2, Rcor1, Rcor3, Rdh11, Reep1, Rest, Rhbdd1, RHCE,
Rhd, Rictor, Rimkla, Rims3, Ripk2, Rlim, Rnaseh2c, Rnf135, Rnf6, Rnf7, Robo2, Rora, Rph3al, Rtcb, Rtkn2, Rundc1, Sack1c, Samd13, Samd7, Sap30l, Sar1b, Sat1, Sc5d, Scai, Scarb2,
Scn1a, Sdk1, Sec14l3, Sec61g, Sec62, Secisbp2l, Sema3e, Sema6d, Sema7a, Serac1, Setd4, Setd7, Sgcz, Sgms1, Sh3bp2, Sh3pxd2a, Shq1, Shroom4, Siah3, Sike1, Slc14a1, Slc23a1, Slc25a12, Slc25a15, Slc26a2,
Slc29a2, Slc2a3, Slc35d1, Slc36a1, Slc5a9, Slc6a17, Slc7a1, Slitrk1, Smad3, Smad5, Smc2, Smc5, Smim12, Smurf1, Snip1, Snrk, Sntb2, Snx13, Snx33, Snx9, Socs4, Socs6, Sost, Sox1, Sp6,
Spag9, Spata18, Spire1, Sppl3, Spsb4, Srp68, Srp9, Ssh1, St8sia1, Stc1, Stum, Stx16, Supt7l, Susd4, Susd5, Syngap1, Syt14, Syt7, Tacr2, Tanc2, Tbc1d5, Tbx3, Tcf12, Tcf24, Tcl1,
Tdrd9, Tead1, Tecpr2, Tet3, Tex22, Timeless, Tiparp, Tjp2, Tmem242, Tmem260, Tmem79, Tmem98, Tomm40l, Trappc6b, Trim10, Trim44, Trim54, Trmu, Tshz3, Tspan18, Tspan2, Ttc33, Ttn, Tulp4, TVP23C,
Txlna, Txndc12, Ube2k, Ubiad1, Ulk1, Upf1, Urm1, Usp46, Usp47, Usp51, Usp6nl, Vamp3, Vash2, Vsir, Vstm4, Wasf3, Wdr47, Wdr7, Wnk3, Wsb1, Wwtr1, Xk, Ypel1, Ythdf1, Zbtb24,
Zbtb44, Zbtb5, Zbtb7a, Zdbf2, Zdhhc20, Zfp106, Zfp451, Zfp516, Zfp652, Zhx3, ZNF398
